Organism: Homo sapiens
Source: TFLink, small-scale evidence

Targets (1):
- TP53 (tumor protein p53): inferred by curator [TRRUST]; PMID 29087512, 18214854

Transcription factor: YEATS4 (YEATS domain containing 4)
